# ZNF827 (zinc finger protein 827)

Organism: Homo sapiens
Source: ChEA3 tissue library, urinary
Content: genes co-expressed with the factor in samples of this tissue

Co-expressed genes (300):
SLTM, DNMT3A, NOVA1, RSF1, KAT6B, HOXB5, GTF2IRD2B, ARID4B, GPR173, ARID4A, ARGLU1, ZSCAN1, TTC28, PAX2, IP6K2, RBM25, YTHDC1, MPHOSPH8, MEIS2, TSPOAP1, SYNGAP1, RERE, MEX3A, PCBP4, FBN3,
GABBR1, PRRT2, ATAT1, BRD10, REST, RP11-129O7.2, HOXD4, IKZF4, CCDC191, EYA1, HOXD9, LRRIQ1, PABPN1, REC8, RBM6, RPS15AP6, C1QTNF3, TMEM178A, USP42, EVL, DCAF5, TENM4, B4GALNT4, BOD1L1, COL9A1,
LUC7L, AGER, AC009336.19, CHRNA7, PIANP, RTL5, ITGA8, PNISR, OR6V1, LPAR2, LUC7L3, RP11-213G2.5, HOXC6, STOX2, EPM2AIP1, HOXB6, PLA2G4B, MATCAP1, COL9A2, PLEKHG2, UPF2, MRPS21P7, ZNF439, ZNF135, PHF14,
CSPP1, ZNF423, CUX1, ZNF362, ATRX, MDK, NNAT, TRIM45, DTX3, RP11-631M6.2, HOXC8, NOL4L, RTF1, HOXB3, PRSS50, ARID1A, SCX, BAZ2B, EFS, FAM193A, HOXD10, NR2F2, CACNB3, SOBP, ACIN1,
C20orf96, CCDC88C, RSPO1, SSBP3, ELAVL4, DYNC2I1, MMP23B, CHD7, DPP6, CNTFR, PHF21A, MEIS1, WT1, UNCX, PACS2, FRMD4A, BOC, RIC8B, MAML3, GDNF, COL13A1, NPAS3, NUP58P1, ARHGAP33, NCAM1,
MAGED4B, CDH24, PLEKHG4B, KMT5B, IQCN, KMT2E, NBPF14, UPF3A, CTD-2521M24.13, UNC5C, MIB2, TRPM5, HOXA2, RP11-231C14.4, AUTS2, PCDH15, GTF2IRD1, DMPK, DLG4, HOXC5, SEPTIN6, FGF17, PLPPR3, ANKRD11, CDH20,
TRIM44, CROCC, ANO8, HOXC9, RP11-347C12.1, DENND5B, ELOBP4, NR2F1, RP11-407N8.4, RP11-261B23.2, TNFRSF25, RBMS1, PARD3B, PCDHGC3, BMPER, AC139712.2, RBM5, SOCS5P2, OR51A7, CASP9, AC083822.2, FAM193B, FOXP1, NEMF, WASH2P,
RP11-248J23.5, NBPF10, CLK1, PAN3, AKAP8L, SETBP1, TTC17, FTH1P6, FOXC2, NCAPGP1, CFAP251, TNRC6C, ATXN7L2, VN1R1, AC004019.10, RBBP6, C1QTNF7, BCL9, CTC-563A5.4, UBALD1, NREP, RP11-417N10.3, POGZ, CDK11A, HOXA5,
ST8SIA2, FNBP4, KLHL14, RABL2A, KLF7, ANKRD12, NAB2, EBF4, PRDM11, ATG16L2, TIA1, ROR2, PLEKHG1, CHD6, ZNF516, CPAMD8, CCNL2, NPAS4, OR51A3P, DPP10, TSHZ2, AC079781.8, DAAM1, LHX1, RP11-524C21.1,
RFX3, RP11-848G14.5, EGFL8, C1QTNF4, RPS15AP16, OR52R1, JUND, GAPDHP66, MZF1, FOSL1P1, TP53BP1, RP5-1115A15.2, PPIG, PDCD7, PKDCC, RCOR3, COL26A1, GIGYF1, SCUBE3, CTD-3018O17.5, CYTH2, CCDC154, HIF3A, CPXM1, ROBO2,
LYPD1, RP11-129I12.3, HOXA3, SIX2, NPIPA1, ZKSCAN1, ZNF334, ZNF609, LRFN5, RP11-124L9.2, CRTC1, RNF44, PILRB, MT-ND6, TNRC6A, MNS1, SLC35G5, ZNF618, CHD3, CFAP91, CEP164, SPATA6, HEXD, CYP27C1, LENG8,
TCF7L2, CLIP3, AHDC1, COL11A2, AHSA2P, DNM1, ADAMTS10, MEOX1, ANKRD10, SBK1, H2BW2, HSP90AB4P, WDR86, ZSCAN18, RP11-567O18.1, ECEL1, PDE6B, SRSF6, DCHS2, KCNH2, HMGN1P15, CTD-3236F5.1, GOLGA6L9, AC004893.10, PTMS
